Disease: cataract 27
Species: Rattus norvegicus
Database: Alliance of Genome Resources disease annotations
Description: A cataract that has material basis in mutation in the region 2p12.
Identifier: DOID:0110233
Synonyms: cataract 27 nuclear progressive; Cataract, Congenital, Nuclear Progressive; CCNP; CTRCT27; nuclear progressive cataract
Parent terms: is a genetic disease; is a cataract
Evidence codes: IEA electronic annotation

Associated genes (1):
- Pax6 (paired box 6): implicated via orthology, IEA based on PAX6 (Hsa)
